Organism: Xenopus tropicalis
Source: Gene Ontology annotations
Aspect: biological process
Evidence codes: IBA biological aspect of ancestor; IEA electronic annotation

Genes annotated directly (2):
- cetp (cholesteryl ester transfer protein): acts upstream of or within, IEA | involved in, IBA
- lpl (lipoprotein lipase): involved in, IBA

GO term: very-low-density lipoprotein particle remodeling
The acquisition, loss or modification of a protein or lipid within a very-low-density lipoprotein particle, including the hydrolysis of triglyceride by hepatic lipase or lipoprotein lipase and the subsequent loss of free fatty acid.
Identifier: GO:0034372
Synonyms: VDL remodeling; VDL remodelling; very-low-density lipoprotein particle remodelling
Parent terms: is a triglyceride-rich lipoprotein particle remodeling
